# Pitt-Hopkins-like syndrome 2

Organism: Homo sapiens
Source: GenCC gene-disease validity submissions

Genes (1):
- NRXN1 (neurexin 1): moderate (autosomal recessive, Ambry Genetics); strong (autosomal recessive, Labcorp Genetics (formerly Invitae)) PMID:19896112 PMID:20468056; strong (autosomal recessive, G2P) PMID:21964664 PMID:22337556; strong (autosomal recessive, PanelApp Australia) PMID:19896112 PMID:21964664; 1 more

Identifier: MONDO:0013690
